# RHOA

Organism: Homo sapiens
Source: Harmonizome dataset Hub Proteins Protein-Protein Interactions
Set type: hub protein
Association: protein-hub protein associations from aggregated protein-protein interaction data
Measurement: association by data aggregation

ras homolog family member A.  (NCBI Entrez Gene Database, 387)

Genes (129):
- ARHGEF4 (Rho guanine nucleotide exchange factor 4)
- APLP2 (amyloid beta precursor like protein 2)
- ROCK2 (Rho associated coiled-coil containing protein kinase 2)
- TNFRSF10B (TNF receptor superfamily member 10b)
- NET1 (neuroepithelial cell transforming 1)
- MCF2 (MCF.2 cell line derived transforming sequence)
- RAP1GDS1 (Rap1 GTPase-GDP dissociation stimulator 1)
- RHPN2 (rhophilin Rho GTPase binding protein 2)
- ARHGAP8 (Rho GTPase activating protein 8)
- OPHN1 (oligophrenin 1)
- TRIO (trio Rho guanine nucleotide exchange factor)
- DIAPH2 (diaphanous related formin 2)
- RTKN (rhotekin)
- ACTG1 (actin gamma 1)
- KCNA2 (potassium voltage-gated channel subfamily A member 2)
- CASP8 (caspase 8)
- SRC (SRC proto-oncogene, non-receptor tyrosine kinase)
- MAPK8 (mitogen-activated protein kinase 8)
- PRKCB (protein kinase C beta)
- PRKCD (protein kinase C delta)
- RAC1 (Rac family small GTPase 1)
- PIP5K1B (phosphatidylinositol-4-phosphate 5-kinase type 1 beta)
- TGM2 (transglutaminase 2)
- EZR (ezrin)
- PDE6D (phosphodiesterase 6D)
- FARP2 (FERM, ARH/RhoGEF and pleckstrin domain protein 2)
- PLD1 (phospholipase D1)
- SMURF2 (SMAD specific E3 ubiquitin protein ligase 2)
- DVL2 (dishevelled segment polarity protein 2)
- SLC2A4 (solute carrier family 2 member 4)
- AKAP13 (A-kinase anchoring protein 13)
- HSPA1A (heat shock protein family A (Hsp70) member 1A)
- ARHGAP26 (Rho GTPase activating protein 26)
- UBB (ubiquitin B)
- ARHGAP1 (Rho GTPase activating protein 1)
- CRMP1 (collapsin response mediator protein 1)
- NGEF (neuronal guanine nucleotide exchange factor)
- PRKG1 (protein kinase cGMP-dependent 1)
- ARHGAP32 (Rho GTPase activating protein 32)
- ARHGEF18 (Rho/Rac guanine nucleotide exchange factor 18)
- DPYSL2 (dihydropyrimidinase like 2)
- ARHGEF12 (Rho guanine nucleotide exchange factor 12)
- ARHGDIA (Rho GDP dissociation inhibitor alpha)
- UBC (ubiquitin C)
- PRKACA (protein kinase cAMP-activated catalytic subunit alpha)
- TGFBR1 (transforming growth factor beta receptor 1)
- TNFRSF1A (TNF receptor superfamily member 1A)
- TRPC1 (transient receptor potential cation channel subfamily C member 1)
- CASP10 (caspase 10)
- SPRED2 (sprouty related EVH1 domain containing 2)
- ARHGEF1 (Rho guanine nucleotide exchange factor 1)
- GMIP (GEM interacting protein)
- GNA12 (G protein subunit alpha 12)
- SMAD2 (SMAD family member 2)
- DGKQ (diacylglycerol kinase theta)
- PRKCZ (protein kinase C zeta)
- RHPN1 (rhophilin Rho GTPase binding protein 1)
- RHOH (ras homolog family member H)
- CNKSR1 (connector enhancer of kinase suppressor of Ras 1)
- NPHS1 (NPHS1 adhesion molecule, nephrin)
- ARHGAP35 (Rho GTPase activating protein 35)
- PRKCQ (protein kinase C theta)
- ROCK1 (Rho associated coiled-coil containing protein kinase 1)
- TGFBR2 (transforming growth factor beta receptor 2)
- RIPK4 (receptor interacting serine/threonine kinase 4)
- DIAPH3 (diaphanous related formin 3)
- FASLG (Fas ligand)
- RAC2 (Rac family small GTPase 2)
- ARHGEF19 (Rho guanine nucleotide exchange factor 19)
- DAAM2 (dishevelled associated activator of morphogenesis 2)
- MCF2L (MCF.2 cell line derived transforming sequence like)
- DOCK7 (dedicator of cytokinesis 7)
- ARHGEF11 (Rho guanine nucleotide exchange factor 11)
- DIAPH1 (diaphanous related formin 1)
- DEF6 (DEF6 guanine nucleotide exchange factor)
- ARHGEF5 (Rho guanine nucleotide exchange factor 5)
- CLPB (ClpB family mitochondrial disaggregase)
- BID (BH3 interacting domain death agonist)
- CIT (citron rho-interacting serine/threonine kinase)
- ARHGEF2 (Rho/Rac guanine nucleotide exchange factor 2)
- FLNA (filamin A)
- RPS27A (ribosomal protein S27a)
- VAV3 (vav guanine nucleotide exchange factor 3)
- TEC (tec protein tyrosine kinase)
- ARHGAP10 (Rho GTPase activating protein 10)
- FADD (Fas associated via death domain)
- PLCG1 (phospholipase C gamma 1)
- PRKCA (protein kinase C alpha)
- ICMT (isoprenylcysteine carboxyl methyltransferase)
- PITPNM1 (phosphatidylinositol transfer protein membrane associated 1)
- VAV2 (vav guanine nucleotide exchange factor 2)
- SRGAP1 (SLIT-ROBO Rho GTPase activating protein 1)
- KTN1 (kinectin 1)
- PRKCE (protein kinase C epsilon)
- ARHGEF25 (Rho guanine nucleotide exchange factor 25)
- RAP1B (RAP1B, member of RAS oncogene family)
- PKN1 (protein kinase N1)
- ARHGDIB (Rho GDP dissociation inhibitor beta)
- RASGRF1 (Ras protein specific guanine nucleotide releasing factor 1)
- PIP5K1C (phosphatidylinositol-4-phosphate 5-kinase type 1 gamma)
- MPRIP (myosin phosphatase Rho interacting protein)
- ARHGAP5 (Rho GTPase activating protein 5)
- ARHGEF3 (Rho guanine nucleotide exchange factor 3)
- PLXNB1 (plexin B1)
- ITPR1 (inositol 1,4,5-trisphosphate receptor type 1)
- HSPA1B (heat shock protein family A (Hsp70) member 1B)
- RAP1A (RAP1A, member of RAS oncogene family)
- PRKCG (protein kinase C gamma)
- RAC3 (Rac family small GTPase 3)
- SMURF1 (SMAD specific E3 ubiquitin protein ligase 1)
- PPP1R12A (protein phosphatase 1 regulatory subunit 12A)
- ARHGDIG (Rho GDP dissociation inhibitor gamma)
- RHOA (ras homolog family member A)
- PLEKHG2 (pleckstrin homology and RhoGEF domain containing G2)
- BCR (BCR activator of RhoGEF and GTPase)
- RALGDS (ral guanine nucleotide dissociation stimulator)
- ACTB (actin beta)
- PKN2 (protein kinase N2)
- PRKCH (protein kinase C eta)
- DAAM1 (dishevelled associated activator of morphogenesis 1)
- CUZD1 (CUB and zona pellucida like domains 1)
- CAV1 (caveolin 1)
- MSN (moesin)
- FAS (Fas cell surface death receptor)
- RABAC1 (Rab acceptor 1)
- SH3BP1 (SH3 domain binding protein 1)
- CNTNAP1 (contactin associated protein 1)
- ARHGAP21 (Rho GTPase activating protein 21)
- VAV1 (vav guanine nucleotide exchange factor 1)

Link: http://www.ncbi.nlm.nih.gov/gene/387
